Organism: Homo sapiens
Source: ChEA3 tissue library, retina
Content: genes co-expressed with the factor in samples of this tissue

Co-expressed genes (300):
ZNF442, ZNF101, ZNF850, ZNF426, TAF8, SPINK9, ZNF430, ZNF562, LHFPL5, ZNF347, GLB1L3, C5AR2, ZNF780A, ZNF829, NOS1, NIBAN3, ASB4, OPRM1, DIPK2B, CDH26, ZNF556, MTO1, CA5A, HERC2P4, SPN,
HOXB13, CEACAM22P, PGBD4, KIAA1328, MIA2, ZNF480, GABPB2, ATP1A4, MTCO3P17, AP002962.1, SNTN, CHP2, KPNA5, NXNL2, SULT1C5P, FCGR2B, FAM153CP, CRYBB2P1, AC008072.1, OR7E94P, LCLAT1, RP11-9J18.1, CYP2B6, CFAP251, SPATA2P1,
TMEM236, MTND6P14, LY6G6E, RP11-286N22.8, KRT26, TTC34, FAM241A, NEDD4, CATSPERB, CYP4A11, KIAA2012, TMEM213, IDO2, OR7D2, CHST12, AC008132.13, BLOC1S6, MIPOL1, USP8, ZNF506, FRK, TCAF2, CAPS, KLK3, STK3,
GK5, TBC1D32, KLHL6, AC156455.2, WHAMMP3, ZNF233, ADRB3, WHAMMP2, ZNF66, RCSD1, RP11-814E24.1, USHBP1, RP13-726E6.2, LINC00680, IL12RB1, RDH16, ASTN2, PCDHB1, SCRG1, PPP5D1P, ASB18, AC073065.3, KIR3DX1, PRDM7, TMEM45A,
ZNF774, CLEC17A, NLRP8, MCM9, TBC1D8B, ADAM32, CDKL1, ZNF383, SIGLEC8, SKINT1L, RP11-307A17.2, SHISAL2A, SLC35E3, FFAR4, AGXT, TCEANC2, ANXA13, MPV17L, COL28A1, KCNJ5, EFCAB3, PDE12, CYP4F3, RP5-1000K24.2, NME7,
PCDHA4, METTL2B, BORCS8, GPR82, FAM120C, TMEM78, RPS6KA5, PATE2, ALG11, C12orf60, PRR27, ZNF585B, FAM228B, ABCA9, TPM3P9, LRRC74B, CFAP221, MTATP6P20, APOL6, RP11-382D8.5, ZNF26, RP11-153I24.5, KCTD19, DELEC1, RP11-368M16.3,
IKZF3, APELA, IGFL2, C15orf40, TPRXL, IQCF3, OR1E2, EPPIN, LPAL2, HYKK, KCNV1, ATP9B, GYG2P1, FCRL3, CTCFL, ZNF557, HTR3B, SFXN5, IYD, RP11-266I3.1, C3P1, XKR9, P2RX7, ACSM5P1, EFCAB11,
ALG14, ABO, C1QTNF9, SH2D3A, TLR7, EIF4E, KCNMB1, ADGRF1, DNAH6, WDPCP, CCDC30, PIWIL3, MORN3, GOLGA2P11, ACSM2A, TEX9, RP11-749H20.3, EFCAB12, CTSE, NOS2P3, GUCY1B2, RASEF, CCDC125, RP11-421K23.1, FBXO15,
ARL11, TPH2, DPPA4, ZNF200, LILRB4, TG, KYNU, SFT2D2, OR2A9P, SLC11A1, FBXO24, SPATA6L, KLK2, NANOG, ADAMTS4, CCDC144A, RP11-128B16.5, TSLIG3C, PLA2G7, ZNF44, RP11-536C10.3, ANKLE1, REDIC1, KIR2DL3, SRD5A1,
MROH7, CYB5R4, C1orf87, SACK1F, RHOH, CHIA, IZUMO1, SEL1L2, TFPI, TDRD1, SLC19A4P, ITK, PPIAL4G, CYP46A1, MAS1, CFAP54, OLA1P2, MORC4, POTED, LILRA1, ARHGAP15, OR4A14P, ASB3, POTEC, CYB5R5,
TLR10, ZNF788P, ATP10B, FAR2P4, RP11-169D4.4, OR5BB1P, HLA-DQA1, GPR141, OR6K2, PNLIPRP1, CFAP69, LINC02898, SULT1B1, ALOX12P2, CD226, TAC4, DHRS2, ITGAL, PACRGL, MTCYBP7, TMC2, B4GALNT2, MS4A10, SLC1A6, KLKP1,
FUT1, ERVW-1, PLA2G4D, CTB-159G17.3, PRND, LRRC77P, SUCLG2P4, AC079753.4, FAM186A, HELB, CSMD1, DNAH3, IL1RAP, AL356289.1, C2orf92, HTN1, KLRD1, RP11-15J10.8, ACBD7, HTN3, SNX18P3, TNFRSF9, CACNB4, NAALADL2, MYCBPAP

Transcription factor: ZNF490 (zinc finger protein 490)
